Hereditary arterial and articular multiple calcification syndrome
Homo sapiens, Orphanet rare diseases and associated genes

Hereditary arterial and articular multiple calcification syndrome is a very rare genetic vascular disease of autosomal recessive inheritance, described in less than 20 patients to date, characterized by adult-onset (as early as the second decade of life) isolated calcification of the arteries of the lower extremities (including the iliac, femoral, and tibial arteries) as well as the capsule joints of the fingers, wrists, ankles and feet, and that usually manifests with mild paresthesias of the lower extremities, intense joint pain and swelling, and early onset arthritis of affected joints.

Identifier: ORPHA:289601
Parent terms: is a Rare genetic vascular disease

Associated genes (1):
- NT5E (5'-nucleotidase ecto): disease-causing germline mutation(s) (loss of function), PMID:21288095
